# regulation of locomotor rhythm

Organism: Canis lupus familiaris
Source: Gene Ontology annotations
Aspect: biological process
Evidence codes: IEA electronic annotation

Any process that modulates the frequency, rate or extent of locomotor rhythm.

Genes annotated directly (1):
- MTOR (mechanistic target of rapamycin kinase): involved in, IEA

Identifier: GO:1904059
Parent terms: is a regulation of circadian rhythm; is a regulation of behavior
Regulates: regulates locomotor rhythm
